# ascospore-type prospore assembly

Organism: Candida albicans SC5314
Source: Gene Ontology annotations
Aspect: biological process
Evidence codes: IEA electronic annotation

During ascospore formation, the process in which each haploid nucleus becomes encapsulated by a double membrane.

Genes annotated directly: acts upstream of or within, IEA (4):
HSE1 VPS34 VPS27 PGA4

Further genes annotated to more specific terms (8):
- CAALFM_C113690CA (SNAP receptor)
- CAALFM_C406650WA (sorting nexin 1)
- CDC10 (septin)
- CMD1 (calmodulin)
- SEC14 (phosphatidylinositol/phosphatidylcholine transfer protein)
- SEC8 (exocyst subunit)
- SSO2 (syntaxin)
- VPS17 (retromer subunit)

Identifier: GO:0031321
Synonyms: ascospore-type prospore formation
Parent terms: is a developmental process involved in reproduction; is a cellular component assembly involved in morphogenesis; is a meiotic cell cycle process; part of ascospore formation
Child terms with annotated genes: ascospore-type prospore-specific spindle pole body remodeling (2); ascospore-type prospore membrane formation (7)
